Voltage-gated potassium channel (VGKC)
Therapeutic Target Database, literature-reported target

Class: Voltage-gated ion channel

Drugs by highest clinical status
Investigative: (2S)-2-(BUTYRYLOXY)-3-HYDROXYPROPYL NONANOATE (inhibitor); Tetrabutylammonium Ion (inhibitor)
